microRNA set: negative regulation of lipoprotein lipase activity (GO:0051005)
Species: Homo sapiens
Database: miEAA, GO Annotations indirect mature

microRNAs (126):
hsa-miR-1-3p hsa-miR-10a-5p hsa-miR-10b-5p hsa-miR-1185-5p hsa-miR-1206 hsa-miR-124-3p hsa-miR-125b-5p hsa-miR-1281 hsa-miR-134-5p hsa-miR-1343-3p hsa-miR-135b-3p hsa-miR-145-3p hsa-miR-181a-5p hsa-miR-181b-5p hsa-miR-181c-5p hsa-miR-181d-5p hsa-miR-218-5p hsa-miR-222-3p hsa-miR-23a-5p hsa-miR-23b-5p hsa-miR-29a-5p hsa-miR-29b-3p hsa-miR-3121-5p hsa-miR-3190-3p hsa-miR-3190-5p
hsa-miR-335-5p hsa-miR-339-5p hsa-miR-342-3p hsa-miR-34a-3p hsa-miR-34a-5p hsa-miR-3613-3p hsa-miR-3672 hsa-miR-3674 hsa-miR-369-3p hsa-miR-374a-5p hsa-miR-374b-5p hsa-miR-376a-3p hsa-miR-3926 hsa-miR-4252 hsa-miR-4267 hsa-miR-4271 hsa-miR-4289 hsa-miR-4302 hsa-miR-4421 hsa-miR-4432 hsa-miR-4485-5p hsa-miR-4486 hsa-miR-451b hsa-miR-4649-5p hsa-miR-4684-5p
hsa-miR-4695-3p hsa-miR-4696 hsa-miR-4752 hsa-miR-4772-3p hsa-miR-4786-5p hsa-miR-4793-3p hsa-miR-4802-3p hsa-miR-498-5p hsa-miR-508-5p hsa-miR-548a-5p hsa-miR-548ab hsa-miR-548ad-5p hsa-miR-548ae-5p hsa-miR-548ak hsa-miR-548am-5p hsa-miR-548ap-5p hsa-miR-548aq-5p hsa-miR-548ar-5p hsa-miR-548as-5p hsa-miR-548au-5p hsa-miR-548av-5p hsa-miR-548ay-5p hsa-miR-548b-5p hsa-miR-548bb-5p hsa-miR-548c-3p
hsa-miR-548c-5p hsa-miR-548d-5p hsa-miR-548h-5p hsa-miR-548i hsa-miR-548j-5p hsa-miR-548k hsa-miR-548l hsa-miR-548o-5p hsa-miR-548s hsa-miR-548w hsa-miR-548y hsa-miR-5583-3p hsa-miR-559 hsa-miR-5692b hsa-miR-5692c hsa-miR-5699-3p hsa-miR-593-3p hsa-miR-6077 hsa-miR-633 hsa-miR-644a hsa-miR-6512-3p hsa-miR-6516-3p hsa-miR-660-3p hsa-miR-661 hsa-miR-670-3p
hsa-miR-6717-5p hsa-miR-6720-5p hsa-miR-6729-5p hsa-miR-6732-3p hsa-miR-6736-3p hsa-miR-6742-3p hsa-miR-6783-3p hsa-miR-6791-3p hsa-miR-6818-3p hsa-miR-6829-3p hsa-miR-6833-5p hsa-miR-6849-3p hsa-miR-6852-5p hsa-miR-6864-3p hsa-miR-6890-3p hsa-miR-6895-3p hsa-miR-7-5p hsa-miR-7156-3p hsa-miR-766-3p hsa-miR-769-5p hsa-miR-7703 hsa-miR-7845-5p hsa-miR-8053 hsa-miR-8054 hsa-miR-8485
hsa-miR-939-3p
